# radial deviation of finger

Organism: Homo sapiens
Source: Harmonizome dataset HPO Gene-Disease Associations
Set type: phenotype
Association: gene-phenotype associations by mapping disease genes to disease phenotypes
Measurement: association by data aggregation

Bending or curvature of a finger toward the radial side (i.e., towards the thumb). The deviation is at the metacarpal-phalangeal joint, and this finding is distinct from clinodactyly. (Human Phenotype Ontology, HP_0009466)

Genes (229):
CUL7, CITED2, NOG, CRKL, GATA6, CDT1, FANCB, CPAP, SCARF2, ABCC8, RIT1, RNF216, ELN, HOXA13, AKT1, MKS1, B3GLCT, SIM1, BCOR, ALX3, YWHAE, HDAC8, GTF2IRD1, BBS5, SH3PXD2B,
KIF7, FANCM, TWIST1, FANCG, MASP1, PIK3R1, TFAP2A, CCDC8, CHL1, EMG1, TBX2, BBS2, SLX4, ORC1, ESCO2, MBD5, ATRX, TCTN3, ROR2, BBS7, GATA5, ORC6, BBS9, GCK, RAD51C,
ATR, HDAC4, ZC4H2, RAD21, GABRD, FGD1, IGF1R, LIMK1, SHH, FLII, CLCF1, BBS4, TFAP2B, EIF4A3, MED12, SMOC1, TRPS1, PHGDH, VPS13B, SMC3, UBR1, BCR, BBS10, HMGA2, CDC6,
GPC4, INS, BRIP1, SF3B4, GJA1, SOS1, CANT1, OFD1, RAI1, SRCAP, COL11A1, GTF2I, KMT2A, NDN, SMC1A, EBP, TP63, NKX2-5, FGF10, WDPCP, BRAF, C12orf57, GDF1, SLC2A10, PRDM16,
SHOX, BPNT2, FANCE, SALL1, BUB1B, NRAS, GPC3, EZH2, CEP290, SIX6, KAT6B, WNT5A, LZTFL1, STUB1, TRIM32, EVC, BBS12, CLIP2, PTPN11, CRBN, ARID1B, FANCI, AMER1, BUB1, SHANK3,
ACVR1, NSUN2, FLNA, OBSL1, PCNT, SKI, ARL6, RAF1, FANCA, BMPR1B, JAG1, IFT43, LEMD3, PITX1, CNTN4, LIG4, KCNJ2, BRCA2, XYLT1, CHD7, PALB2, BMP4, CHRNA7, NAA10, PTH1R,
CRLF1, NIPBL, MAPK1, ORC4, RBM8A, RAB18, ANKRD11, TBX15, CCNQ, RNU4ATAC, FLNB, KRAS, BMP2, TBX1, HOXD13, TTC8, EFNB1, CHSY1, CEP57, IFT27, SLCO5A1, LMBR1, SEMA3E, KPTN, PTEN,
FANCD2, ATRIP, H19, L1CAM, LMX1B, RBBP8, GJA5, HOXA11, IHH, KCNJ11, EVC2, KCNAB2, SATB2, A2ML1, SNRPN, PIEZO2, CEP152, TBX4, PAFAH1B1, SMAD4, ERCC4, GATA4, CREBBP, MKKS, PIGL,
RB1, FGFR2, RFC2, WDR19, IGF1, CD96, BLM, FANCL, FNBP4, SULF1, FANCF, WDR35, DPAGT1, TRPV4, FANCC, IFT122, WNT7A, ZFPM2, GDF5, BAZ1B, TBL2, RAB23, SLC26A2, HIC1, BUB3,
FGFR3, BBS1, PQBP1, PNPLA6

Link: http://compbio.charite.de/hpoweb/showterm?id=HP:0009466
